vascular endothelial cell
Homo sapiens, Harmonizome dataset TISSUES Curated Tissue Protein Expression Evidence Scores

Set type: tissue
Association: protein-tissue associations by integrating evidence from manual literature curation
Measurement: association by literature curation

Genes (62):
- S1PR1 (sphingosine-1-phosphate receptor 1)
- RANBP1 (RAN binding protein 1)
- CHST2 (carbohydrate sulfotransferase 2)
- SCARF1 (scavenger receptor class F member 1)
- ACE (angiotensin I converting enzyme)
- ZRANB1 (zinc finger RANBP2-type containing 1)
- EIF3M (eukaryotic translation initiation factor 3 subunit M)
- FIBP (FGF1 intracellular binding protein)
- RORA (RAR related orphan receptor A)
- IFITM3 (interferon induced transmembrane protein 3)
- TXNDC17 (thioredoxin domain containing 17)
- ZNF580 (zinc finger protein 580)
- CDCA8 (cell division cycle associated 8)
- JAM2 (junctional adhesion molecule 2)
- CFLAR (CASP8 and FADD like apoptosis regulator)
- TNFRSF25 (TNF receptor superfamily member 25)
- AKAP12 (A-kinase anchoring protein 12)
- PDSS1 (decaprenyl diphosphate synthase subunit 1)
- RPL5 (ribosomal protein L5)
- VCAM1 (vascular cell adhesion molecule 1)
- PLTP (phospholipid transfer protein)
- KCNIP2 (potassium voltage-gated channel interacting protein 2)
- ADD2 (adducin 2)
- MED6 (mediator complex subunit 6)
- ESM1 (endothelial cell specific molecule 1)
- EMCN (endomucin)
- CD109 (CD109 molecule)
- NDRG1 (N-myc downstream regulated 1)
- POLI (DNA polymerase iota)
- RIPK1 (receptor interacting serine/threonine kinase 1)
- HERPUD1 (homocysteine inducible ER protein with ubiquitin like domain 1)
- ZNF419 (zinc finger protein 419)
- SKIL (SKI like proto-oncogene)
- FADD (Fas associated via death domain)
- OTOG (otogelin)
- ZNF71 (zinc finger protein 71)
- MYLK (myosin light chain kinase)
- BMAL2 (basic helix-loop-helix ARNT like 2)
- VWF (von Willebrand factor)
- ANGPT2 (angiopoietin 2)
- SMAD7 (SMAD family member 7)
- NDOR1 (NADPH dependent diflavin oxidoreductase 1)
- ARL1 (ARF like GTPase 1)
- ABI1 (abl interactor 1)
- STYX (serine/threonine/tyrosine interacting protein)
- ECE1 (endothelin converting enzyme 1)
- P4HA3 (prolyl 4-hydroxylase subunit alpha 3)
- OTOGL (otogelin like)
- DGKE (diacylglycerol kinase epsilon)
- TNFAIP2 (TNF alpha induced protein 2)
- JAG1 (jagged canonical Notch ligand 1)
- SELE (selectin E)
- CHST1 (carbohydrate sulfotransferase 1)
- PDE4D (phosphodiesterase 4D)
- POGLUT2 (protein O-glucosyltransferase 2)
- ARL4A (ARF like GTPase 4A)
- CDC5L (cell division cycle 5 like)
- NDST1 (N-deacetylase and N-sulfotransferase 1)
- HHIP (hedgehog interacting protein)
- FN1 (fibronectin 1)
- ANXA2 (annexin A2)
- CCN2 (cellular communication network factor 2)
